Gene list: PMC7801680-41598 2020 79740 MOESM5 ESM.xlsx-Table 6-Table 6 Genes Up Expressed AD Vs Normal In At Least Two Datasets
Species: Homo sapiens
Database: Enrichr library Rummagene signatures
Study: PMC7801680
Set type: gene sets mined from supplementary tables of open-access papers
Resource: https://rummagene.com/

Labelled up (1620):
A2M, A4GALT, AASDH, ABCA1, ABCA6, ABCA8, ABCB1, ABCC2, ABCC4, ABHD4, ABI3BP, ACACB, ACAD11, ACAN, ACKR3, ACP5, ACSBG1, ACSL1, ACSL5, ACSS3, ACTA2, ACTG2, ACTL6A, ACVRL1, ADAM33,
ADAMTS1, ADAMTS2, ADAMTS9, ADAMTSL3, ADAMTSL5, ADCYAP1R1, ADD3, ADGRA3, ADGRD1, ADGRE1, ADGRG1, ADGRL4, ADH1A, ADH1B, ADH1C, ADIPOR2, ADORA2A, ADPRH, AEBP1, AFAP1L1, AFF1, AGFG2, AGO3, AHNAK, AIF1L,
AIFM3, AJUBA, AK4, AK4P3, AKR1C1, AKR1C2, AKR1C3, AKR1C4, ALDH1L1, ALOX15B, ALOX5AP, AMER2, AMOT, ANG, ANGPT1, ANGPT2, ANGPTL4, ANKRD13D, ANKRD40, ANLN, ANO2, ANO6, ANP32B, ANPEP, ANTXR1,
ANTXR2, ANXA1, ANXA2, ANXA2P2, ANXA3, ANXA5, AOC3, APLN, APLNR, APOBEC3B, APOBEC3D, APOBEC3F, APOBEC3G, APOBEC3H, APOBR, APOC1, APOD, APOL1, APOL2, APOL3, APOL4, APOL6, APOLD1, AQP1, AQP4,
AR, ARHGAP29, ARHGAP30, ARHGAP31, ARHGAP42, ARHGEF10, ARHGEF26, ARHGEF37, ARHGEF40, ARHGEF5, ARHGEF6, ARL6IP6, ARMC3, ARPC1B, ARRDC2, ASCL1, ATOH8, ATP10A, ATP10D, ATP11C, ATP1A2, ATP1B2, ATP6V0E1, AZGP1, B2M,
B3GNT8, B4GALT1, BACE2, BAG3, BBOX1, BBX, BCAM, BCAR3, BCAS1, BCL2, BCL2A1, BCL3, BCL6, BCL6B, BDH2, BEND7, BGN, BMP2K, BMP7, BMPR1A, BMPR1B, BNC2, BOK, BST2, BTBD7,
BTG2, C1QA, C1QB, C1QC, C1QTNF5, C1R, C1RL, C1S, C3, C3AR1, C4A, C4B, C4B_2, C5AR1, C7, CA2, CAB39L, CABP4, CALD1, CAPG, CAPN2, CAPSL, CARD10, CARD6, CARHSP1,
CASC3, CASKIN2, CASP1, CASP12, CASP4, CASP5, CASP6, CASP7, CASP8, CAT, CAV1, CAVIN1, CAVIN2, CBFA2T2, CBS, CCDC102A, CCDC152, CCDC160, CCDC69, CCDC80, CCDC85C, CCDC9B, CCL2, CCN2, CCP110,
CCR1, CCRL2, CD109, CD14, CD151, CD163, CD180, CD2, CD209, CD22, CD300A, CD302, CD33, CD34, CD37, CD3E, CD44, CD48, CD52, CD59, CD7, CD74, CD84, CD93, CD99,
CDA, CDC14B, CDC14C, CDC42BPG, CDC42EP1, CDC42EP4, CDC50B, CDH1, CDH19, CDH23, CDH5, CDK13, CDK18, CDK19, CDK2, CDKN1A, CDKN1C, CDKN2A, CDKN2B, CDKN2C, CEBPB, CEBPD, CEP112, CERS1, CES1,
CES1P1, CFAP47, CFH, CFI, CGNL1, CHD1, CHDH, CHI3L1, CHRAC1, CHST11, CHST14, CHST3, CHST5, CHST6, CIC, CLCA4, CLDN10, CLDN11, CLDN15, CLDN18, CLDN5, CLDN7, CLDND1, CLEC10A, CLEC14A,
CLEC1A, CLEC4E, CLEC5A, CLEC7A, CLIC1, CLIC4, CLMN, CMTM3, CMTM6, CNKSR3, CNTRL, COL14A1, COL1A1, COL1A2, COL27A1, COL3A1, COL4A5, COL5A3, COL6A1, COL6A2, COL8A1, COL8A2, COLEC12, COPZ2, CP,
CPM, CPQ, CPVL, CR1, CR1L, CRB1, CRB2, CREB3L2, CREBRF, CRTAP, CRYAB, CRYBG3, CSF1, CSF1R, CSF3R, CSPG4, CSRNP1, CSRP1, CSTA, CTDSP1, CTDSP2, CTF1, CTSH, CTSS, CXCL1,
CXCL10, CXCL16, CXCL2, CXCL3, CXCL5, CXCL6, CXCR1, CXCR2, CXCR4, CXCR6, CYBA, CYBRD1, CYP1A1, CYP1B1, CYP2J2, CYP39A1, CYP4B1, CYTIP, CYTL1, CYYR1, DAAM2, DBI, DCN, DDAH2, DDIT4,
DDIT4L, DDR1, DDR2, DDX11, DDX11L8, DDX12P, DENND2A, DENND2D, DENND4C, DEPP1, DHH, DIAPH3, DICER1, DIO3, DIPK2B, DKKL1, DLL1, DLL4, DNAAF3, DOCK1, DOCK2, DOCK5, DOCK6, DOCK8, DOK1,
DOK3, DOT1L, DPYSL3, DRAM1, DSC2, DSP, DTNA, DTX3L, DUSP1, EBF1, ECE1, ECHDC3, ECM2, ECSCR, EDA2R, EDN1, EEF1D, EEF2K, EFHC2, EFHD1, EFNA1, EFNB1, EGFLAM, EGFR, EHD2,
EHF, EHMT1, ELF1, ELK3, ELN, ELOVL5, ELOVL7, EMCN, EMILIN1, EMILIN2, EMP1, EMP2, EMP3, EMX2, ENG, ENTPD2, ENTREP1, EPAS1, EPB41, EPHA2, EPHB4, EPHX1, EPS8, ERBB3, ERBIN,
ERMN, ESAM, ETS1, ETV2, ETV4, EVC, EVC2, EVI2A, EYA2, EZR, F10, F11R, F13A1, F2RL3, FA2H, FAM107A, FAM107B, FAM110D, FAM111A, FAM114A1, FAM167A, FAM167B, FAM181A, FAM181B, FAM185A,
FAM222A, FAM89A, FANCB, FANCC, FAT1, FBLN1, FBXL7, FBXO16, FBXO2, FBXW4, FCER1G, FCGR2A, FCGR2B, FCGR2C, FCGR3A, FCGR3B, FCGRT, FCHSD2, FCMR, FCRLA, FERMT2, FGD4, FGD5, FGF1, FGF2,
FGFR2, FGFR3, FGFRL1, FGL2, FGR, FHL5, FIBIN, FKBP5, FLI1, FLNA, FLT1, FLT4, FMNL2, FMO2, FMO5, FN1, FNDC11, FOS, FOSL1, FOXC1, FOXC2, FOXD1, FOXD2, FOXD4, FOXD4L1,
FOXD4L3, FOXD4L4, FOXD4L5, FOXD4L6, FOXF1, FOXJ1, FOXN2, FOXN3, FOXO1, FPR2, FPR3, FRMD4B, FSTL1, FXYD3, FXYD5, FYCO1, FZD7, FZD8, FZD9, G0S2, GAB1, GAB2, GAB4, GABRG1, GABRR2,
GALM, GALNT15, GALNT6, GAPT, GAREM2, GAS1, GASK1B, GATA2, GATM, GBP1, GBP2, GBP3, GCNT7, GDF11, GDF15, GEM, GFAP, GHRHR, GIMAP4, GIMAP5, GIMAP6, GIMAP7, GIMAP8, GIPC3, GIPR,
GJA1, GJA4, GJB6, GJC1, GKAP1, GLI1, GLI2, GLIS3, GLTP, GLUL, GMNC, GMPR, GNA12, GNA13, GNB4, GNG11, GNG12, GNGT2, GNRH1, GOLIM4, GPAM, GPC4, GPER1, GPNMB, GPR141,
GPR146, GPR37, GPR37L1, GPR4, GPRC5A, GPRC5B, GPSM2, GPSM3, GPX8, GRAMD1C, GRAMD2B, GRAP, GRAPL, GRTP1, GSDMD, GSN, GYPC, GZMK, H2AC18, H2AC19, H2AC4, H2AC8, H2BC5, HAP1, HAPLN2,
HAVCR2, HBP1, HCK, HCLS1, HDAC1, HEATR5A, HEG1, HELZ2, HEPACAM, HEPH, HES6, HEY2, HGF, HIC1, HIF3A, HIGD1B, HILPDA, HIP1, HIP1R, HIPK1, HIPK2, HK3, HLA-DMA, HLA-DMB, HLA-DQA1,
HLA-DQA2, HLA-DQB1, HLA-DQB2, HLA-DRA, HLA-DRB1, HLA-DRB3, HLA-DRB4, HLA-DRB5, HMBOX1, HMG20B, HMGN5, HMOX1, HOMER3, HP, HPN, HPR, HPSE2, HSD11B2, HSD17B7, HSD3B7, HSPA1A, HSPA2, HSPB1, HSPB2, HSPB7,
HSPB8, HSPG2, HVCN1, HYAL2, ICAM1, ICAM2, ID1, ID3, ID4, IFI30, IFIH1, IFIT2, IFITM1, IFITM2, IFITM3, IGDCC4, IGF1R, IGF2, IGF2BP2, IGFBP5, IGFBP7, IHO1, IKBKB, IKZF1, IKZF2,
IL10RA, IL13RA1, IL15, IL15RA, IL17RB, IL18, IL18R1, IL18RAP, IL1R1, IL1R2, IL2RG, IL33R, IL3RA, IL4R, IL7R, INHBB, INMT, INO80D, INPP5D, INPPL1, IP6K3, IQGAP1, IQGAP2, IRAG1, IRAK1,
IRAK2, IRAK3, IRF1, IRF2BP2, IRF7, ISG20, ISYNA1, ITGA10, ITGA2, ITGA5, ITGA6, ITGA7, ITGA8, ITGAM, ITGAV, ITGAX, ITGB1, ITGB2, ITGB4, ITGB5, ITGB8, ITIH5, ITPKB, ITPR2, ITPR3,
ITPRIP, ITPRIPL2, ITSN1, JAML, JMJD6, JUND, KANK1, KANK2, KAT2B, KCNE1, KCNE4, KCNJ10, KCNJ16, KCNJ8, KCNN3, KCTD11, KCTD12, KIAA0040, KIAA0930, KIAA1755, KIAA1958, KIF13A, KIF13B, KIF19, KIF1C,
KIF26A, KIF5A, KIF5B, KIF6, KLF15, KLF2, KLF3, KLF4, KLF6, KLHL24, KLHL5, KLHL6, KLK6, KRCC1, KRT15, KRT19, KTN1, LAMA5, LAMB2, LAMC1, LAMP2, LAPTM5, LAT2, LATS2, LBX2,
LCA5, LCAT, LCN10, LCN6, LCP1, LDLRAD3, LDLRAP1, LEAP2, LEF1, LGALS3, LGALS3BP, LGALS9, LGALS9B, LGALS9C, LGR5, LHFPL2, LHPP, LIFR, LILRA1, LILRA2, LILRA3, LILRA4, LILRA5, LILRA6, LILRB1,
LILRB2, LILRB5, LIMK2, LITAF, LLGL1, LLGL2, LMNTD1, LPAR1, LPAR4, LPIN1, LPP, LRATD2, LRG1, LRIG1, LRP10, LRP2, LRP4, LRP5, LRRC1, LRRC3, LRRC32, LSP1, LSS, LTBP1, LTBP3,
LTF, LUM, LY86, LYZ, MACF1, MAF, MAFF, MAML2, MAN2A1, MAOB, MAP3K1, MAP3K20, MAP3K8, MAP4, MAP4K4, MAPKAPK2, MAPRE1, MARCO, MARVELD2, MASP1, MAVS, MCC, MCEMP1, MCL1, MCM7,
MDGA1, MECOM, MEGF10, MERTK, MEX3A, MFAP2, MFAP4, MFHAS1, MFNG, MFRP, MFSD2A, MGST1, MICALL1, MICALL2, MID1IP1, MINDY1, MITF, MKLN1, MKNK2, MLC1, MLKL, MLPH, MMP14, MMP2, MMP8,
MMRN1, MMRN2, MNDA, MOB3B, MOB3C, MOBP, MPZL2, MRAS, MRGPRF, MRPS6, MS4A14, MS4A4A, MS4A4E, MS4A6A, MS4A6E, MS4A7, MSI2, MSN, MSR1, MSRB3, MSX1, MT1X, MT2A, MTMR10, MTSS2,
MTUS1, MUC1, MXI1, MYBPC1, MYCT1, MYD88, MYH11, MYL12A, MYL12B, MYL9, MYO10, MYO1C, MYO1F, MYO9B, MYOF, MYORG, MYOT, MYRF, N4BP2L2, NAA16, NACC2, NAGS, NAV2, NBEAL2, NCAN,
NCF2, NCF4, NDE1, NEBL, NECAP2, NEDD1, NEDD9, NEK7, NEO1, NES, NEXN, NFAM1, NFATC1, NFATC2, NFATC4, NFE2, NFIA, NFIB, NFIC, NFKB1, NFKB2, NFKBIA, NGB, NGFR, NHERF2,
NHLH2, NHSL1, NIBAN1, NIBAN2, NINJ1, NKD1, NKX2-2, NKX6-1, NLN, NLRC5, NOMO1, NOMO2, NOMO3, NOS3, NOTCH1, NOTCH2, NOTCH3, NOTCH4, NPAS3, NPC1, NPC1L1, NPC2, NPL, NPNT, NPR1,
NR2E1, NRAP, NSUN6, NTN1, NTN3, NTRK2, NUPR1, NWD1, NXN, NXT2, NYNRIN, OCLN, OGFRL1, OLFML1, OLFML2A, OLIG1, OLR1, OR7A10, OR7A17, ORAI2, OSBPL11, OSMR, OTOS, OTUD7B, P2RX7,
P2RY14, P2RY2, P2RY6, PABPC4L, PADI2, PAIP2B, PALD1, PALLD, PAPLN, PAPSS2, PAQR8, PARD3, PARD3B, PARP14, PARP4, PARP9, PARVG, PAX6, PBXIP1, PCDH18, PCDHB13, PCDHB4, PCDHB7, PCDHB8, PCDHGA4,
PCK1, PCOLCE, PCSK6, PDGFRB, PDK4, PDLIM1, PDLIM4, PDLIM5, PEAR1, PECAM1, PELI2, PERP, PFKFB3, PFKP, PGF, PGR, PHETA2, PHEX, PHF19, PHF21B, PHGDH, PHKA1, PHLPP1, PHYHD1, PIDD1,
PIEZO1, PIEZO2, PIK3AP1, PIK3R5, PIP4K2A, PIRT, PKHD1L1, PKN2, PKN3, PLA1A, PLBD1, PLCB3, PLCE1, PLEC, PLEKHA4, PLEKHA7, PLEKHB1, PLEKHH1, PLEKHO2, PLIN1, PLIN2, PLIN3, PLIN4, PLOD2, PLOD3,
PLP1, PLP2, PLPP1, PLPP2, PLPP3, PLSCR1, PLSCR4, PLTP, PLXDC2, PLXNB1, PLXNB2, PLXNB3, PMAIP1, PMP2, PNISR, PNP, PNPT1, PODN, PODNL1, PODXL, POGK, POLA1, PON2, POPDC1, POU3F2,
PPARA, PPBP, PPFIA1, PPFIBP2, PPIC, PPP1R13L, PPP1R18, PPP1R3B, PPP1R3D, PPP2R1B, PRAM1, PRCP, PRDM16, PRELP, PREX1, PREX2, PRF1, PRICKLE3, PRIMA1, PRKCH, PRKD3, PRKG1, PRKX, PRKY, PROB1,
PROCR, PROK2, PROSER2, PRRG4, PRRX1, PRX, PSAT1, PSD2, PSMB8, PSMB9, PSMG4, PSTPIP1, PTAFR, PTAR1, PTBP1, PTCH1, PTCHD1, PTP4A2, PTPN13, PTPRC, PTPRZ1, PTTG1IP, PXDC1, PXN, PYCARD,
PYGM, PYHIN1, QDPR, QKI, RAB13, RAB20, RAB27A, RAB29, RAB31, RAB42, RAB9A, RAC2, RAI14, RALGDS, RAMP1, RAMP3, RANBP3L, RAP1A, RAPGEF3, RASAL3, RASEF, RASGRP3, RASL12, RASSF2, RASSF8,
RASSF9, RBM17, RBM47, RBMS2, RBPMS, RBPMS2, RCC1, RDH10, REEP3, RELA, RELL1, REST, RFTN2, RFX2, RFX4, RGCC, RGMA, RGR, RGS1, RGS9BP, RHBDF1, RHBDF2, RHOBTB3, RHOC, RHOD,
RHOG, RHOJ, RHOQ, RHOU, RHPN2, RHPN2P1, RIN2, RIN3, RIPK4, RIPOR3, RNASE2, RNASE3, RNASE4, RNASE6, RND2, RNF130, RNF135, RNF182, RNF19A, RNPC3, RO60, ROBO4, ROM1, RPS6KA1, RRAD,
RRAS, RREB1, RSPO3, RTKN, RUNX3, RXRA, S100A10, S100A11, S100A2, S100A3, S100A4, S100A6, S100A8, S100A9, S1PR1, S1PR3, S1PR4, SACK1G, SAFB2, SALL1, SALL3, SAMD4A, SAMHD1, SAMSN1, SASH1,
SASH3, SCAF11, SCARA3, SCD, SCIN, SCRIB, SDC2, SDC4, SEC14L1, SELENOP, SELL, SELPLG, SEMA3F, SERPINA1, SERPINA3, SERPINA5, SERPINB6, SERPINE1, SERPING1, SERPINH1, SERTAD3, SFN, SFRP1, SFRP2, SFT2D2,
SFXN5, SGK1, SH3BP2, SH3BP4, SH3PXD2B, SHE, SHISA3, SHKBP1, SHROOM1, SHROOM4, SIGLEC1, SIGLEC10, SIGLEC11, SIGLEC14, SIGLEC16, SIGLEC24P, SIGLEC5, SIGLEC6, SIGLECL1, SINHCAF, SIPA1, SIX1, SIX2, SIX3, SIX5,
SLA, SLAMF6, SLC12A4, SLC12A7, SLC14A1, SLC15A2, SLC16A12, SLC16A9, SLC17A9, SLC18B1, SLC19A3, SLC1A3, SLC1A5, SLC22A2, SLC25A18, SLC25A43, SLC25A48, SLC26A2, SLC2A1, SLC2A10, SLC2A4, SLC38A2, SLC39A11, SLC39A12, SLC43A3,
SLC44A1, SLC44A3, SLC45A3, SLC47A1, SLC47A2, SLC4A11, SLC4A2, SLC51B, SLC52A3, SLC5A11, SLC5A3, SLC6A12, SLC6A13, SLC6A9, SLC7A1, SLC7A11, SLC7A2, SLC7A5, SLC7A7, SLCO1A2, SLCO2B1, SLCO4A1, SLFN11, SLFN12, SLFN12L,
SLFN13, SLPI, SMAD1, SMAD5, SMAD6, SMAGP, SMIM3, SMN1, SMN2, SMO, SMOC1, SMOX, SMTN, SNAP23, SNX31, SNX33, SOCS3, SORBS1, SORBS3, SOWAHC, SOX10, SOX13, SOX2, SOX21, SOX5,
SOX8, SOX9, SP100, SPAAR, SPACDR, SPARC, SPATA13, SPHK1, SPN, SPON1, SPP1, SPR, SPTLC3, SRARP, SRGAP1, SRGN, SRPX, SRPX2, SRRM2, SSC5D, SSPN, ST18, ST6GALNAC2, ST6GALNAC3, STAB1,
STARD8, STAT3, STEAP3, STK17B, STOM, STON1, STON1-GTF2A1L, STON2, STOX1, STX11, SUN2, SWAP70, SYDE1, SYK, SYNC, SYNE2, SYNE3, SYNGR2, SYNM, SYTL4, SZRD1, TAB2, TAGLN2, TAL1, TAP1,
TBL1X, TBL1Y, TBX15, TBX18, TBX3, TBX6, TBXA2R, TBXAS1, TCEA3, TCF12, TCF7L1, TCF7L2, TCIRG1, TCN2, TCP11L2, TEAD1, TEAD2, TEAD3, TEAD4, TENT5A, TEP1, TFAP2C, TFCP2L1, TFDP2, TFEB,
TFPI2, TGFB1, TGFB1I1, TGFB2, TGFB3, TGFBI, TGFBR2, TGFBR3, TGIF2, TGM2, THBD, THBS2, THSD1, TIE1, TIFA, TIMELESS, TIMP1, TIMP3, TINAGL1, TJAP1, TJP1, TJP2, TLCD2, TLN1, TLR2,
TLR4, TLR5, TLR7, TLR8, TM4SF1, TMC6, TMC8, TMCC3, TMCO4, TMEM102, TMEM119, TMEM123, TMEM170A, TMEM176A, TMEM176B, TMEM204, TMEM47, TMEM98, TMPRSS3, TMPRSS5, TMSB15A, TMX1, TNC, TNFAIP3, TNFAIP6,
TNFAIP8, TNFRSF10A, TNFRSF10B, TNFRSF10C, TNFRSF10D, TNFRSF11B, TNFRSF12A, TNFRSF1A, TNFRSF1B, TNFSF14, TNFSF8, TNIP2, TNNI2, TNPO1, TNS1, TNS2, TNS3, TNXA, TNXB, TOB1, TOB2, TOR4A, TP53BP2, TP53INP1, TPD52L1,
TRA2A, TRAF3IP2, TRAPPC10, TRDN, TREM2, TRIL, TRIM21, TRIM38, TRIM47, TRIM56, TRIM8, TRIOBP, TRIP10, TRIP6, TRPM3, TRPS1, TSLP, TSPAN11, TSPAN6, TSPAN8, TSPO, TTYH2, TUBAL3, TUBB6, TULP3,
TXNDC2, TXNIP, TYROBP, UBD, UBXN2A, UGT8, UHRF1, UNC5B, UNG, USP53, USP54, UVSSA, VAMP8, VANGL2, VASP, VAV3, VCAM1, VCAN, VEGFC, VEZF1, VIM, VNN1, VSIG4, VSIR, VWF,
WASF2, WASHC4, WDR11, WDR38, WDR49, WDR76, WEE1, WFIKKN2, WFS1, WHRN, WLS, WWTR1, XAF1, YAP1, YBX1, YBX3, YES1, ZBED6, ZBTB16, ZBTB20, ZBTB42, ZC3H12A, ZC3H12C, ZC3HAV1, ZCCHC24,
ZDHHC2, ZFHX3, ZFP36, ZFP36L1, ZFP36L2, ZHX2, ZHX3, ZIC1, ZIC2, ZIC3, ZIC4, ZMYND15, ZNF217, ZNF366, ZNF385A, ZNF395, ZNF423, ZNF652, ZNF704, ZNRF3
